Organism: Homo sapiens
Source: Human Phenotype Ontology gene annotations

Genes with this phenotype in their diseases (5):
- ATP6V1B1 (ATPase H+ transporting V1 subunit B1): renal tubular acidosis, distal, 2, with progressive sensorineural hearing loss (OMIM:267300, 2/2)
- CUL3 (cullin 3): pseudohypoaldosteronism type 2E (OMIM:614496)
- KLHL3 (kelch like family member 3): pseudohypoaldosteronism type 2D (OMIM:614495)
- WNK1 (WNK lysine deficient protein kinase 1): pseudohypoaldosteronism type 2C (OMIM:614492, 10/10)
- WNK4 (WNK lysine deficient protein kinase 4): pseudohypoaldosteronism type 2B (OMIM:614491)

Phenotype: Hyperchloremia
The concentration of chloride in the blood circulation is above the upper limit of normal.
Identifier: HP:0011423
Synonyms: Elevated chloride concentration; Elevated chloride level; Elevated chloride level in blood; Increased chloride concentration; Increased chloride level; Increased chloride level in blood
Parent terms: is a Abnormal circulating chloride concentration
